# caspase binding (GO:0089720)

Organism: Homo sapiens
Source: miEAA, GO Annotations indirect mature

microRNAs (67):
hsa-let-7a-5p hsa-let-7b-5p hsa-let-7c-5p hsa-let-7d-5p hsa-let-7e-5p hsa-let-7f-5p hsa-let-7g-5p hsa-let-7i-5p hsa-miR-1-3p hsa-miR-103a-3p hsa-miR-10a-5p hsa-miR-1236-3p hsa-miR-1270 hsa-miR-128-3p hsa-miR-1293 hsa-miR-1343-3p hsa-miR-140-5p hsa-miR-146a-5p hsa-miR-153-3p hsa-miR-155-5p hsa-miR-15b-5p hsa-miR-16-5p hsa-miR-18a-5p hsa-miR-202-3p hsa-miR-202-5p
hsa-miR-203b-3p hsa-miR-29a-3p hsa-miR-29b-3p hsa-miR-29c-3p hsa-miR-3074-5p hsa-miR-31-5p hsa-miR-323a-5p hsa-miR-335-5p hsa-miR-337-3p hsa-miR-34a-5p hsa-miR-3680-3p hsa-miR-3690 hsa-miR-3940-5p hsa-miR-412-3p hsa-miR-4254 hsa-miR-4458 hsa-miR-448 hsa-miR-4483 hsa-miR-4500 hsa-miR-4507 hsa-miR-4635 hsa-miR-4680-5p hsa-miR-4683 hsa-miR-4712-3p hsa-miR-4775
hsa-miR-5587-5p hsa-miR-590-3p hsa-miR-620 hsa-miR-624-3p hsa-miR-629-5p hsa-miR-6515-3p hsa-miR-6754-3p hsa-miR-6783-3p hsa-miR-6801-5p hsa-miR-6823-5p hsa-miR-6837-3p hsa-miR-6839-3p hsa-miR-7-5p hsa-miR-7152-5p hsa-miR-7158-3p hsa-miR-92a-3p hsa-miR-98-5p
